# GPR45

Organism: Homo sapiens
Source: miEAA, miRTarBase mature

microRNAs (27):
- hsa-miR-1298-5p
- hsa-miR-18a-3p
- hsa-miR-1913
- hsa-miR-204-5p
- hsa-miR-211-5p
- hsa-miR-3157-3p
- hsa-miR-324-3p
- hsa-miR-339-5p
- hsa-miR-367-5p
- hsa-miR-3938
- hsa-miR-4287
- hsa-miR-4290
- hsa-miR-4423-5p
- hsa-miR-4667-3p
- hsa-miR-4685-3p
- hsa-miR-4727-5p
- hsa-miR-5001-3p
- hsa-miR-5193
- hsa-miR-544a
- hsa-miR-6501-5p
- hsa-miR-660-3p
- hsa-miR-670-5p
- hsa-miR-6738-3p
- hsa-miR-6749-3p
- hsa-miR-6832-3p
- hsa-miR-744-3p
- hsa-miR-874-3p
